# Barber Say syndrome

Organism: Homo sapiens
Source: DisGeNET, all sources
Class: Disease or Syndrome

Score 0.3 or more (4):
- TWIST2 (twist family bHLH transcription factor 2)
- GP1BA (glycoprotein Ib platelet subunit alpha)
- GP1BB (glycoprotein Ib platelet subunit beta)
- GP9 (glycoprotein IX platelet)

Score below 0.1, mostly text-mined (17):
- FGFR2 (fibroblast growth factor receptor 2)
- NLRP3 (NLR family pyrin domain containing 3)
- C3 (complement C3)
- CASP1 (caspase 1)
- CRK (CRK proto-oncogene, adaptor protein)
- MAPK14 (mitogen-activated protein kinase 14)
- IL1B (interleukin 1 beta)
- MAPK1 (mitogen-activated protein kinase 1)
- RYR1 (ryanodine receptor 1)
- VWF (von Willebrand factor)
- AIMP2 (aminoacyl tRNA synthetase complex interacting multifunctional protein 2)
- ADIPOQ (adiponectin, C1Q and collagen domain containing)
- GRAP2 (GRB2 related adaptor protein 2)
- AHSA1 (activator of HSP90 ATPase activity 1)
- RNF19A (ring finger protein 19A, RBR E3 ubiquitin protein ligase)
- POLDIP2 (DNA polymerase delta interacting protein 2)
- XYLT1 (xylosyltransferase 1)

UMLS: C1319466
